Organism: Caenorhabditis elegans
Source: WormBase anatomy annotations

Genes expressed here (3):
- hlh-1 (Myoblast determination protein 1 homolog): WBPaper00001358; WBPaper00002044
- hcp-3 (Histone H3-like centromeric protein hcp-3): uncertain, WBPaper00005281
- pha-1 (F-box domain-containing protein;FTH domain-containing protein): WBPaper00002047

Structure: Capaapp
Embryonic cell of pedigree Capaapp.
Identifier: WBbt:0006040
Parent terms: is a body wall muscle cell from C lineage; is a embryonic cell; is a VLL muscle
